ATP transport
Aspergillus nidulans FGSC A4, Gene Ontology annotations

The directed movement of ATP, adenosine triphosphate, into, out of or within a cell, or between cells, by means of some agent such as a transporter or pore.

Identifier: GO:0015867
Parent terms: is a purine ribonucleotide transport; is a adenine nucleotide transport
Child terms with annotated genes: ATP export (4); mitochondrial ATP transmembrane transport (1)
Aspect: biological process
Evidence codes: IEA electronic annotation

Genes annotated directly (3):
- pxa1 (putative peroxisomal ABC transporter (PXA1)): involved in, IEA
- pmp47 (putative peroxisomal membrane protein Pmp47): involved in, IEA
- amcA (protein amc-1): involved in, IEA

Further genes annotated to more specific terms (5):
- ANIA_04064 (ADP/ATP carrier protein)
- ANIA_06898 (ESCRT-III subunit protein DID4)
- ANIA_06920 (ESCRT-III subunit protein VPS24)
- ANIA_07106 (ESCRT-II subunit protein SNF8)
- snf7
